# GO0006461 protein complex assembly

Organism: Homo sapiens
Source: miEAA, miRWalk GO mature

microRNAs (142):
- hsa-let-7a-5p
- hsa-let-7b-5p
- hsa-let-7d-5p
- hsa-let-7e-5p
- hsa-miR-1-3p
- hsa-miR-100-5p
- hsa-miR-101-3p
- hsa-miR-103a-3p
- hsa-miR-106a-5p
- hsa-miR-106b-5p
- hsa-miR-10a-5p
- hsa-miR-10b-5p
- hsa-miR-122-5p
- hsa-miR-1227-3p
- hsa-miR-1228-3p
- hsa-miR-124-3p
- hsa-miR-125a-5p
- hsa-miR-125b-5p
- hsa-miR-1260b
- hsa-miR-128-3p
- hsa-miR-1285-3p
- hsa-miR-1301-3p
- hsa-miR-1303
- hsa-miR-130b-3p
- hsa-miR-132-3p
- hsa-miR-135a-5p
- hsa-miR-135b-5p
- hsa-miR-137-3p
- hsa-miR-140-3p
- hsa-miR-143-3p
- hsa-miR-145-5p
- hsa-miR-146a-5p
- hsa-miR-148a-3p
- hsa-miR-149-5p
- hsa-miR-150-5p
- hsa-miR-155-5p
- hsa-miR-15a-5p
- hsa-miR-15b-5p
- hsa-miR-16-5p
- hsa-miR-17-5p
- hsa-miR-181a-5p
- hsa-miR-182-5p
- hsa-miR-183-5p
- hsa-miR-186-5p
- hsa-miR-18a-3p
- hsa-miR-18a-5p
- hsa-miR-18b-5p
- hsa-miR-191-5p
- hsa-miR-192-5p
- hsa-miR-193a-3p
- hsa-miR-193b-3p
- hsa-miR-196a-5p
- hsa-miR-197-3p
- hsa-miR-199a-5p
- hsa-miR-199b-5p
- hsa-miR-19b-3p
- hsa-miR-200a-3p
- hsa-miR-200b-3p
- hsa-miR-203a-3p
- hsa-miR-204-5p
- hsa-miR-205-5p
- hsa-miR-20a-5p
- hsa-miR-21-5p
- hsa-miR-210-3p
- hsa-miR-214-3p
- hsa-miR-215-5p
- hsa-miR-22-3p
- hsa-miR-221-3p
- hsa-miR-222-3p
- hsa-miR-224-5p
- hsa-miR-23a-3p
- hsa-miR-23b-3p
- hsa-miR-24-3p
- hsa-miR-25-3p
- hsa-miR-26a-5p
- hsa-miR-26b-5p
- hsa-miR-27a-3p
- hsa-miR-296-3p
- hsa-miR-29c-3p
- hsa-miR-301b-3p
- hsa-miR-30a-3p
- hsa-miR-30a-5p
- hsa-miR-30b-5p
- hsa-miR-30c-5p
- hsa-miR-30d-5p
- hsa-miR-31-5p
- hsa-miR-32-5p
- hsa-miR-320a-3p
- hsa-miR-320b
- hsa-miR-324-3p
- hsa-miR-324-5p
- hsa-miR-331-3p
- hsa-miR-335-5p
- hsa-miR-342-3p
- hsa-miR-34a-5p
- hsa-miR-373-3p
- hsa-miR-374b-5p
- hsa-miR-375-3p
- hsa-miR-378a-3p
- hsa-miR-378a-5p
- hsa-miR-380-5p
- hsa-miR-3929
- hsa-miR-421
- hsa-miR-423-3p
- hsa-miR-423-5p
- hsa-miR-425-3p
- hsa-miR-425-5p
- hsa-miR-429
- hsa-miR-449a
- hsa-miR-449b-5p
- hsa-miR-454-3p
- hsa-miR-483-3p
- hsa-miR-484
- hsa-miR-485-5p
- hsa-miR-486-5p
- hsa-miR-503-5p
- hsa-miR-504-5p
- hsa-miR-505-5p
- hsa-miR-524-5p
- hsa-miR-590-3p
- hsa-miR-605-5p
- hsa-miR-608
- hsa-miR-612
- hsa-miR-615-3p
- hsa-miR-642a-5p
- hsa-miR-663a
- hsa-miR-671-3p
- hsa-miR-671-5p
- hsa-miR-7-5p
- hsa-miR-744-5p
- hsa-miR-766-3p
- hsa-miR-769-5p
- hsa-miR-877-3p
- hsa-miR-877-5p
- hsa-miR-9-5p
- hsa-miR-92a-3p
- hsa-miR-93-3p
- hsa-miR-93-5p
- hsa-miR-935
- hsa-miR-941
- hsa-miR-96-5p
- hsa-miR-98-5p
